Disease: lethal congenital contracture syndrome 4
Species: Drosophila melanogaster
Database: Alliance of Genome Resources disease annotations
Description: A lethal congenital contracture syndrome that has material basis in homozygous mutation in the MYBPC1 gene on chromosome 12q23.
Identifier: DOID:0060654
Synonyms: LCCS4
Parent terms: is a lethal congenital contracture syndrome
Evidence codes: IEA electronic annotation

Associated genes (1):
- MnM (myomesin and myosin binding protein): implicated via orthology, IEA based on MYBPC1 (Hsa)
